extracellular matrix constituent conferring elasticity (GO:0030023)
Mus musculus, miEAA, GO Annotations indirect mature

microRNAs (7):
mmu-miR-320-3p, mmu-miR-1894-5p, mmu-miR-497a-5p, mmu-miR-15a-5p, mmu-miR-3473c, mmu-miR-29b-3p, mmu-miR-29a-3p
